Organism: Homo sapiens
Source: Harmonizome dataset GeneRIF Biological Term Annotations
Set type: biological term
Association: gene-biological term associations from literature-supported statements describing functions of genes
Measurement: association by literature curation

Genes (232):
ACHE, AICDA, AIFM1, AKAP8, ALDOA, ANKRD2, ANP32A, AR, ARFGEF1, ASCL1, ATOH1, ATOX1, AURKB, AVP, BCLAF1, BDNF, BIN1, BIRC5, CALD1, CAPG, CASK, CASP3, CASP8, CCDC78, CCNB1,
CCND1, CDC45, CDK18, CDKN1B, CDX2, CPT1A, CREBZF, CTNNB1, DCX, DDC, DDN, DHX16, DHX9, DICER1, DMD, DMPK, DNAJB12, DNAJB14, DUX1, DUX4L1, DYRK1A, EEF1A1, EIF1AX, ELK1, EMD,
ENPEP, EP300, ERBB2, ERBB3, ESR1, ESR2, ESRG, ESRRB, ETV4, FBL, FBLIM1, FEV, FEZ1, FGFR1, FLT3, GAD1, GAP43, GCG, GCK, GFRA1, GFRA2, GHRL, GLI2, GNRH1, GPR85,
GRIN1, H2AX, HMGB1, HMGN2, HOXA7, HSP90B1, HSPA4, HSPB1, HTR1A, HTT, IDH1, IDH2, IL1A, IL33, IL6, JUN, KLF4, KLK3, KRT7, LGALS2, LGALS3, LILRB4, LMNA, LMNB1, MACC1,
MAD1L1, MAOB, MAPK8, MAPT, MCM3AP, MECOM, MECP2, MKI67, MKI67P1, MLXIP, MMP1, MMP9, MSX1, MYC, NCOA6, NDN, NEAT1, NELFA, NELFB, NELFCD, NELFE, NFATC2, NFE2L2, NFKB1, NKX2-1,
NME1, NOL3, NOS1, NPM1, NR3C1, NR4A1, NRDC, NTRK2, NUCLEOLIN, NUMA1, NUP98, OGG1, OPRM1, ORC1, OTX2, OXT, PARP1, PASK, PAX6, PCNA, PDX1, PER1, PHOX2B, PIK3C2B, PITX1,
PLCB2, PLK1, PML, POLR1A, POLR1C, POLR1D, POT1, POU5F1, PPIA, PRKAA1, PROX1, PSIP1, PTH1R, PTHLH, RAE1, RARA, RARB, RARG, RBFOX3, RELA, RNH1, RO60, RPLP0, RPS6KA2, RUNX3,
RUVBL2, RXRA, RYR1, S100A8, S100A9, SCNN1D, SFN, SIAH2, SIRT1, SIRT3, SLC18A3, SLC1A1, SLC22A3, SLC2A2, SLC2A5, SLC6A4, SLC6A6, SLC9A1, SMAD3, SMN1, SMPX, SNCA, SNTA1, SOD1, SREBF1,
SREBF2, SRSF1, SRSF2, STAT3, SULT2B1, SUMO3, TAC1, TACR1, TET1, TFAM, TH, TIAM1, TLR9, TMSB15A, TOP2A, TP53, TP63, TPH2, TUBB4B, TUBG1, TXN, TXNIP, U2AF1, U2AF2, UBC,
UBR5, USF1, VCP, VDR, XPO5, ZBP1, ZNF346

Gene list: nuclei
